# Differentiated keratinocyte, Skin

Organism: Homo sapiens
Source: CellMarker 2.0
Tissue: Skin
Condition: normal

Marker genes (2):
- KRT1 (keratin 1): experiment (PMID 35013299)
- KRT10 (keratin 10): experiment (PMID 35013299)

Papers: Single cell transcriptomic landscape of diabetic foot ulcers. Nature communications 2022 (PMID 35013299)
